# Tai Forest ebolavirus polymerase complex protein (gene: VP35)

Organism: Homo sapiens
Source: Enrichr library Virus-Host PPI P-HIPSTer 2020
Set type: human proteins that interact, or are predicted to interact, with a virus or viral protein
Resource: http://phipster.org/

Genes (13):
ATM, DNAL4, DYNLL1, DYNLL2, EP300, GRB2, ITGA4, RB1, RBL1, RBL2, SRC, STAT1, STAT3
